Organism: Bos taurus
Source: Gene Ontology annotations
Aspect: molecular function
Evidence codes: IBA biological aspect of ancestor; IEA electronic annotation; ISS sequence or structural similarity

Genes annotated directly (5):
- DPP6 (dipeptidyl peptidase like 6): enables, ISS; IBA; IEA
- KCNAB1: enables, ISS; IBA
- KCNAB2: enables, ISS; IBA
- KCNIP3: enables, IBA; IEA; ISS
- SUMO1 (small ubiquitin like modifier 1): enables, ISS

Genes annotated directly: enables, IEA (4):
- ADRB2 (adrenoceptor beta 2)
- AKAP9 (A-kinase anchoring protein 9)
- KCNMB2
- LRRC26 (leucine rich repeat containing 26)

Genes annotated directly: enables, IBA; IEA (5):
KCNMB4, KCNS2, KCNG3, KCNS1, KCNG1

Genes annotated directly: enables, IBA (8):
- KCNV1
- KCNG4
- KCNB1
- KCNIP4
- KCNMB1
- KCNB2
- KCNV2
- SGK3 (serum/glucocorticoid regulated kinase family member 3)

Further genes annotated to more specific terms (8):
AKT1, CSN2, FHL1, LRRC38, LRRC55, NEDD4, NEDD4L, P00974

GO term: potassium channel regulator activity
Binds to and modulates the activity of a potassium channel.
Identifier: GO:0015459
Synonyms: potassium channel gating activity
Parent terms: is a ion channel regulator activity
Child terms with annotated genes: potassium channel inhibitor activity (4); potassium channel activator activity (6)
